Hsp70 protein binding
Rattus norvegicus, Gene Ontology annotations

Binding to a Hsp70 protein, heat shock proteins around 70kDa in size.

Identifier: GO:0030544
Parent terms: is a heat shock protein binding; is a protein-folding chaperone binding
Aspect: molecular function
Evidence codes: IBA biological aspect of ancestor; IDA direct assay; IEA electronic annotation; IPI physical interaction; ISO sequence orthology; ISS sequence or structural similarity

Genes annotated directly (24):
- Ago2 (argonaute RISC catalytic component 2): enables, IDA PMID:11553639
- Cdkn1b (cyclin-dependent kinase inhibitor 1B): enables, IPI with Hspa8 PMID:10198213
- Creb1 (cAMP responsive element binding protein 1): enables, IPI with Hspa9 PMID:16207717
- Cyp1a1 (cytochrome P450, family 1, subfamily a, polypeptide 1): enables, IDA PMID:19401463
- Cyp27a1 (cytochrome P450, family 27, subfamily a, polypeptide 1): enables, IDA PMID:19401463
- Cyp2b1 (cytochrome P450, family 2, subfamily b, polypeptide 1): enables, IDA PMID:19401463
- Cyp2e1 (cytochrome P450, family 2, subfamily e, polypeptide 1): enables, IDA PMID:19401463
- Dmp1 (dentin matrix acidic phosphoprotein 1): enables, IPI with Hspa5 PMID:18757373
- Dnaja1 (DnaJ heat shock protein family (Hsp40) member A1): enables, IEA; ISS; ISO
- Dnaja3 (DnaJ heat shock protein family (Hsp40) member A3): enables, IPI with Hspa9 PMID:15030183
- Dnajc18 (DnaJ heat shock protein family (Hsp40) member C18): enables, IBA
- Dnajc2 (DnaJ heat shock protein family (Hsp40) member C2): enables, IEA; IBA; ISO
- Fgf1 (fibroblast growth factor 1): enables, IPI with Hspa9 PMID:10510314; IPI with Hspa9 PMID:15030183
- Fkbp1a (FKBP prolyl isomerase 1A): enables, IPI with Hspa8 PMID:17877381
- Hikeshi (heat shock protein nuclear import factor hikeshi): enables, ISS; IBA; ISO
- Nr3c1 (nuclear receptor subfamily 3, group C, member 1): enables, IDA PMID:17177174
- Ppid (peptidylprolyl isomerase D): enables, ISS
- Ppp5c (protein phosphatase 5, catalytic subunit): enables, IDA PMID:20674765
- Rnf207 (ring finger protein 207): enables, IEA; IBA; ISO
- Sgtb (small glutamine rich tetratricopeptide repeat co-chaperone beta): enables, IPI with Hspa8 PMID:12878599
- St13 (ST13, Hsp70 interacting protein): enables, IDA PMID:7585962; IPI with Hspa8 PMID:9528774; IBA
- Stau2 (staufen double-stranded RNA binding protein 2): enables, IDA PMID:20596529
- Stip1 (stress-induced phosphoprotein 1): enables, IPI with Hspa8 PMID:9528774
- Tfrc (transferrin receptor): enables, IPI with Hspa8 PMID:11133993

Genes annotated directly: enables, IBA; IEA; ISO (5):
Dnajb1 Dnajb12 Dnajb14 Pacrg Sacs

Genes annotated directly: enables, ISO (15):
Pglyrp1, Hdac8, Nup62, Tsc1, Bag6, Dnajc10, Cd24, Dnlz, Mir155hg, Bax, Drc9, Dnajc8, Mvd, Dnajb9, Rps3

Genes annotated directly: enables, IEA; ISO (11):
Cdk1 Dnajb2 Ern1 Ficd Gpr37 Mettl21a Nod2 Ppef2 Prkn Snca Stub1

Genes annotated directly: enables, IEA (7):
Dnaja2, Dnaja4, Dnajb3, Dnajb6, Dnajb7, Dnajb8, Rps3l1
